# Chenodeoxycholic acid

Organism: Homo sapiens
Source: Harmonizome dataset HMDB Metabolites of Enzymes
Set type: metabolite
Association: protein-metabolite associations by manual literature curation
Measurement: association by literature curation

A dihydroxy-5beta-cholanic acid that is (5beta)-cholan-24-oic acid substituted by hydroxy groups at positions 3 and 7 respectively. (Chemical Entities of Biological Interest Ontology, CHEBI_16755)

Genes (13):
- ABCB11 (ATP binding cassette subfamily B member 11)
- ABCC3 (ATP binding cassette subfamily C member 3)
- ACOT8 (acyl-CoA thioesterase 8)
- AKR1C1 (aldo-keto reductase family 1 member C1)
- AKR1C2 (aldo-keto reductase family 1 member C2)
- FABP6 (fatty acid binding protein 6)
- SLC10A1 (solute carrier family 10 member 1)
- SLC10A2 (solute carrier family 10 member 2)
- SLC27A5 (solute carrier family 27 member 5)
- SLCO1A2 (solute carrier organic anion transporter family member 1A2)
- SLCO1B1 (solute carrier organic anion transporter family member 1B1)
- SLCO1B3 (solute carrier organic anion transporter family member 1B3)
- SLCO4A1 (solute carrier organic anion transporter family member 4A1)

Link: http://www.hmdb.ca/metabolites/HMDB00518
